Organism: Homo sapiens
Source: Harmonizome dataset GO Cellular Component Annotations 2025
Set type: cellular component
Association: gene-cellular component associations from curated gene annotations
Measurement: association by literature curation

Genes (10):
FLCN, FNIP2, LAMTOR1, LAMTOR2, LAMTOR3, LAMTOR4, LAMTOR5, RRAGA, RRAGC, SLC38A9

Gene set: FNIP-folliculin RagC/D GAP
Link: http://amigo.geneontology.org/amigo/term/GO:1990877
